GO term: UTP catabolic process
Species: Sus scrofa
Database: Gene Ontology annotations
Description: The chemical reactions and pathways resulting in the breakdown of UTP, uridine (5'-)triphosphate.
Identifier: GO:0046052
Synonyms: UTP breakdown; UTP catabolism; UTP degradation; UTP hydrolysis
Parent terms: is a nucleoside triphosphate catabolic process; is a pyrimidine ribonucleoside triphosphate catabolic process; is a pyrimidine ribonucleotide catabolic process; is a UTP metabolic process
Aspect: biological process
Evidence codes: IEA electronic annotation

Genes annotated directly (1):
- ENTPD7 (ectonucleoside triphosphate diphosphohydrolase 7): involved in, IEA
